# site of double-strand break

Organism: Saccharomyces cerevisiae S288C
Source: Gene Ontology annotations
Aspect: cellular component
Evidence codes: IBA biological aspect of ancestor; IDA direct assay; IEA electronic annotation; IMP mutant phenotype

A region of a chromosome at which a DNA double-strand break has occurred. DNA damage signaling and repair proteins accumulate at the lesion to respond to the damage and repair the DNA to form a continuous DNA helix.

Genes annotated directly (13):
- SPO11 (DNA topoisomerase (ATP-hydrolyzing)): is active in, IDA PMID:23246437
- PSY3 (Psy3p): located in, IMP PMID:23575680
- DNA2 (bifunctional ATP-dependent DNA helicase/ssDNA endodeoxyribonuclease DNA2): located in, IDA PMID:21841787; IEA
- MTE1 (Mte1p): located in, IDA PMID:26966248
- NEJ1 (Nej1p): is active in, IDA PMID:21149442
- SHU2 (Shu2p): located in, IMP PMID:23575680
- SHU1 (Shu1p): located in, IMP PMID:23575680
- RTT103 (Rtt103p): located in, IDA PMID:22355353
- CHD1 (chromatin-remodeling ATPase CHD1): is active in, IDA PMID:34520455
- PIF1 (DNA helicase PIF1): located in, IDA (existence overlaps meiotic cell cycle) PMID:33823531
- CSM2 (Csm2p): located in, IMP PMID:23575680
- SMC6 (DNA repair protein SMC6): is active in, IBA | located in, IDA PMID:16892052
- CST9 (SUMO ligase CST9): is active in, IDA PMID:23593021; IMP PMID:23593021

Genes annotated directly: is active in, IBA (11):
CHK1, CUS2, MEC3, MRE11, RAD24, RAD30, RAD52, RAD59, RAD9, REV1, RFA2

Identifier: GO:0035861
Synonyms: site of DSB
Parent terms: is a site of DNA damage
